GO term: positive regulation of Wnt signaling pathway
Species: Mus musculus
Database: Gene Ontology annotations
Description: Any process that activates or increases the frequency, rate or extent of Wnt signal transduction.
Identifier: GO:0030177
Synonyms: positive regulation of frizzled signaling pathway; positive regulation of frizzled signalling pathway; positive regulation of Wnt receptor signaling pathway; positive regulation of Wnt receptor signalling pathway; positive regulation of Wnt-activated signaling pathway; up regulation of frizzled signaling pathway
Parent terms: is a positive regulation of signal transduction; is a regulation of Wnt signaling pathway
Regulates: positively regulates Wnt signaling pathway
Child terms with annotated genes: positive regulation of canonical Wnt signaling pathway (117); positive regulation of non-canonical Wnt signaling pathway (16)
Aspect: biological process
Evidence codes: IBA biological aspect of ancestor; IDA direct assay; IEA electronic annotation; IGI genetic interaction; IMP mutant phenotype; ISO sequence orthology; ISS sequence or structural similarity

Genes annotated directly (31):
- Atp6ap2 (ATPase, H+ transporting, lysosomal accessory protein 2): involved in, IMP PMID:20093472; IBA; IEA; ISO
- Bmp2 (bone morphogenetic protein 2): acts upstream of or within, IDA PMID:14627707
- Ccn4 (cellular communication network factor 4): involved in, IMP PMID:25864198
- Crbn (cereblon): involved in, IBA; IEA; ISO
- Csnk1d (casein kinase 1, delta): involved in, IGI with Wnt3a, Csnk1e (occurs in dopaminergic neuron) PMID:17027228
- Csnk1e (casein kinase 1, epsilon): involved in, IGI with Wnt3a, Csnk1d (occurs in dopaminergic neuron) PMID:17027228
- Csnk2a1 (casein kinase 2, alpha 1 polypeptide): involved in, ISS
- Depdc1b (DEP domain containing 1B): involved in, IBA; IEA; ISO
- Disc1 (disrupted in schizophrenia 1): involved in, IMP PMID:19303846; IMP PMID:20624590; IEA; ISO
- Dixdc1 (DIX domain containing 1): involved in, IMP PMID:20624590
- Fgf10 (fibroblast growth factor 10): acts upstream of or within, IMP (positively regulates Wnt signaling pathway) PMID:17560563
- Fgfr2 (fibroblast growth factor receptor 2): acts upstream of or within, IMP PMID:16989802
- Hhex (hematopoietically expressed homeobox): involved in, IMP PMID:16936074; IEA
- Hsp90b1 (heat shock protein 90, beta (Grp94), member 1): involved in, IEA
- Lef1 (lymphoid enhancer binding factor 1): acts upstream of or within, IMP (occurs in chondrocyte) PMID:30659184
- Macf1 (microtubule-actin crosslinking factor 1): involved in, IMP PMID:16815997; ISO; IEA
- Mbd2 (methyl-CpG binding domain protein 2): acts upstream of or within, IGI with Apc (positively regulates Wnt signaling pathway) PMID:18644872
- Mesd (mesoderm development LRP chaperone): involved in, IDA PMID:12581525
- Pbxip1 (pre B cell leukemia transcription factor interacting protein 1): acts upstream of or within, IDA (has input Lef1) PMID:30659184; IMP (has input Lef1) PMID:30659184
- Rspo1 (R-spondin 1): involved in, ISS; ISO
- Sall1 (spalt like transcription factor 1): involved in, ISO
- Shh (sonic hedgehog signaling molecule): acts upstream of or within, IMP PMID:11520664
- Smarca4 (SWI/SNF related, matrix associated, actin dependent regulator of chromatin, subfamily a, member 4): involved in, IMP PMID:19571879; IEA; ISO
- Sulf1 (sulfatase 1): involved in, ISS; IBA; IEA; ISO
- Sulf2 (sulfatase 2): involved in, IBA; IEA; ISO
- Tert (telomerase reverse transcriptase): involved in, IGI with Axin2 PMID:19571879; IEA; ISO
- Tlr2 (toll-like receptor 2): involved in, ISO
- Tmem132a (transmembrane protein 132A): acts upstream of or within, IMP PMID:33324648 | involved in, IBA
- Wls (wntless WNT ligand secretion mediator): involved in, IEA; ISO; ISS PMID:16678096
- Wnt3 (WNT family member 3): involved in, IDA PMID:23324743
- Zeb2 (zinc finger E-box binding homeobox 2): acts upstream of or within, IMP PMID:17644613 | involved in, IEA

Genes annotated directly: involved in, ISS; IEA; ISO (5):
- Ccdc134 (coiled-coil domain containing 134)
- Cdc73 (cell division cycle 73, Paf1/RNA polymerase II complex component)
- Dact1 (dishevelled-binding antagonist of beta-catenin 1)
- Spin1 (spindlin 1)
- Zranb1 (zinc finger, RAN-binding domain containing 1)

Genes annotated directly: involved in, IEA; ISO (8):
- Atp6v0c (ATPase, H+ transporting, lysosomal V0 subunit C)
- Atp6v1c2 (ATPase, H+ transporting, lysosomal V1 subunit C2)
- Kank1 (KN motif and ankyrin repeat domains 1)
- Lgr6 (leucine-rich repeat-containing G protein-coupled receptor 6)
- Rspo2 (R-spondin 2)
- Rspo3 (R-spondin 3)
- Rspo4 (R-spondin 4)
- Sfrp1 (secreted frizzled-related protein 1)

Further genes annotated to more specific terms (109):
- Abl1 (Abl proto-oncogene 1, non-receptor tyrosine kinase)
- Abl2 (ABL proto-oncogene 2, non-receptor tyrosine kinase)
- Adgra2 (adhesion G protein-coupled receptor A2)
- Adnp (activity-dependent neuroprotective protein)
- Amer1 (APC membrane recruitment 1)
- Ankrd6 (ankyrin repeat domain 6)
- Ankrd66 (ankyrin repeat domain 66)
- Aspm (abnormal spindle microtubule assembly)
- Bambi (BMP and activin membrane-bound inhibitor)
- Bmal1 (basic helix-loop-helix ARNT like 1)
- Caprin2 (caprin family member 2)
- Ccar2 (cell cycle activator and apoptosis regulator 2)
- Cdh3 (cadherin 3)
- Col1a1 (collagen, type I, alpha 1)
- Csnk1g1 (casein kinase 1, gamma 1)
- Csnk1g2 (casein kinase 1, gamma 2)
- Csnk1g3 (casein kinase 1, gamma 3)
- Ctdnep1 (CTD nuclear envelope phosphatase 1)
- Daam2 (dishevelled associated activator of morphogenesis 2)
- Dab2 (disabled 2, mitogen-responsive phosphoprotein)
- Dapk3 (death-associated protein kinase 3)
- Ddx3x (DEAD box helicase 3, X-linked)
- Dkk2 (dickkopf WNT signaling pathway inhibitor 2)
- Dlx5 (distal-less homeobox 5)
- Eda (ectodysplasin-A)
- Egf (epidermal growth factor)
- Egfr (epidermal growth factor receptor)
- Fam53b (family with sequence similarity 53, member B)
- Fgf2 (fibroblast growth factor 2)
- Fgf9 (fibroblast growth factor 9)
- Fgfr3 (fibroblast growth factor receptor 3)
- Frat1 (frequently rearranged in advanced T cell lymphomas)
- Fzd9 (frizzled class receptor 9)
- Gid8 (GID complex subunit 8)
- Gpc3 (glypican 3)
- Gpc5 (glypican 5)
- Gskip (GSK3B interacting protein)
- Ilk (integrin linked kinase)
- Jrk (JRK helix-turn-helix protein)
- Lbx2 (ladybird homeobox 2)
- Lgr4 (leucine-rich repeat-containing G protein-coupled receptor 4)
- Lgr5 (leucine rich repeat containing G protein coupled receptor 5)
- Lmx1a (LIM homeobox transcription factor 1 alpha)
- Lrrk1 (leucine-rich repeat kinase 1)
- Lrrk2 (leucine-rich repeat kinase 2)
- Lypd6 (LY6/PLAUR domain containing 6)
- Map3k1 (mitogen-activated protein kinase kinase kinase 1)
- Mllt3 (myeloid/lymphoid or mixed-lineage leukemia; translocated to, 3)
- Nek4 (NIMA (never in mitosis gene a)-related expressed kinase 4)
- Nfkb1 (nuclear factor of kappa light polypeptide gene enhancer in B cells 1, p105)
- Nkd1 (naked cuticle 1)
- Nle1 (notchless homolog 1)
- Nrarp (Notch-regulated ankyrin repeat protein)
- Peg12 (paternally expressed 12)
- Pin1 (peptidyl-prolyl cis/trans isomerase, NIMA-interacting 1)
- Pin1rt1 (peptidyl-prolyl cis/trans isomerase, NIMA-interacting 1, retrogene 1)
- Plekha4 (pleckstrin homology domain containing A4)
- Potefam3a (POTE ankyrin domain family member 3A)
- Ppm1a (protein phosphatase 1A, magnesium dependent, alpha isoform)
- Ppm1b (protein phosphatase 1B, magnesium dependent, beta isoform)
- Ppm1n (protein phosphatase, Mg2+/Mn2+ dependent, 1N (putative))
- Ppp2r3a (protein phosphatase 2, regulatory subunit B'', alpha)
- Prdm15 (PR domain containing 15)
- Ptk7 (PTK7 protein tyrosine kinase 7)
- Rbpj (recombination signal binding protein for immunoglobulin kappa J region)
- Reck (reversion-inducing-cysteine-rich protein with kazal motifs)
- Rnf146 (ring finger protein 146)
- Rnf220 (ring finger protein 220)
- Ror2 (receptor tyrosine kinase-like orphan receptor 2)
- Rps12 (ribosomal protein S12)
- Ruvbl1 (RuvB-like AAA ATPase 1)
- Sbno1 (strawberry notch 1)
- Scel (sciellin)
- Sema5a (sema domain, seven thrombospondin repeats (type 1 and type 1-like), transmembrane domain (TM) and short cytoplasmic domain, (semaphorin) 5A)
- Sfrp2 (secreted frizzled-related protein 2)
- Sfrp4 (secreted frizzled-related protein 4)
- Smad3 (SMAD family member 3)
- Sox4 (SRY (sex determining region Y)-box 4)
- Spin4 (spindlin family, member 4)
- Src (src proto-oncogene, non-receptor tyrosine kinase)
- Tbl1xr1 (Tbl1x/y related 1)
- Tgfb1 (transforming growth factor, beta 1)
- Thra (thyroid hormone receptor alpha)
- Tmem198 (transmembrane protein 198)
- Tmem9 (transmembrane protein 9)
- Tnks (tankyrase, TRF1-interacting ankyrin-related ADP-ribose polymerase)
- Tnks2 (tankyrase, TRF1-interacting ankyrin-related ADP-ribose polymerase 2)
- Trpm4 (transient receptor potential cation channel, subfamily M, member 4)
- Ttc21b (tetratricopeptide repeat domain 21B)
- Ube2b (ubiquitin-conjugating enzyme E2B)
- Ubr5 (ubiquitin protein ligase E3 component n-recognin 5)
- Usp34 (ubiquitin specific peptidase 34)
- Usp46 (ubiquitin specific peptidase 46)
- Usp47 (ubiquitin specific peptidase 47)
- Usp8 (ubiquitin specific peptidase 8)
- Vcp (valosin containing protein)
- Vps35 (VPS35 retromer complex component)
- Wdr20 (WD repeat domain 20)
- Wdr20rt (WD repeat domain 20, retrogene)
- Wdr48 (WD repeat domain 48)
- Wnk1 (WNK lysine deficient protein kinase 1)
- Wnk2 (WNK lysine deficient protein kinase 2)
- Wnt10b (WNT family member 10B)
- Wnt3a (WNT family member 3A)
- Wnt5a (WNT family member 5A)
- Wnt5b (WNT family member 5B)
- Xiap (X-linked inhibitor of apoptosis)
- Yap1 (yes-associated protein 1)
- Zbed3 (zinc finger, BED type containing 3)
